# Liver Male 50-59

Organism: Homo sapiens
Source: Enrichr library GTEx Tissues V8 2023
Set type: genes expressed above or below average in a tissue or tissue sample
Resource: https://gtexportal.org/home/

Up-regulated or higher (100):
- CYP8B1 (cytochrome P450 family 8 subfamily B member 1)
- AMDHD1 (amidohydrolase domain containing 1)
- ASGR1 (asialoglycoprotein receptor 1)
- ASGR2 (asialoglycoprotein receptor 2)
- FTCD (formimidoyltransferase cyclodeaminase)
- ALDH8A1 (aldehyde dehydrogenase 8 family member A1)
- APOC2 (apolipoprotein C2)
- AHSG (alpha 2-HS glycoprotein)
- HAO1 (hydroxyacid oxidase 1)
- SERPINA10 (serpin family A member 10)
- CFB (complement factor B)
- CPB2 (carboxypeptidase B2)
- A1BG (alpha-1-B glycoprotein)
- C4BPB (complement component 4 binding protein beta)
- KLKB1 (kallikrein B1)
- EXOC3L4 (exocyst complex component 3 like 4)
- SLC25A47 (solute carrier family 25 member 47)
- MAT1A (methionine adenosyltransferase 1A)
- C8B (complement C8 beta chain)
- PROZ (protein Z, vitamin K dependent plasma glycoprotein)
- APOA2 (apolipoprotein A2)
- SLC22A9 (solute carrier family 22 member 9)
- F2 (coagulation factor II, thrombin)
- ABCC6 (ATP binding cassette subfamily C member 6)
- CYP4F2 (cytochrome P450 family 4 subfamily F member 2)
- SERPIND1 (serpin family D member 1)
- SLC22A7 (solute carrier family 22 member 7)
- CFHR3 (complement factor H related 3)
- PLG (plasminogen)
- CYP2E1 (cytochrome P450 family 2 subfamily E member 1)
- KNG1 (kininogen 1)
- GCGR (glucagon receptor)
- MST1 (macrophage stimulating 1)
- F11 (coagulation factor XI)
- ITIH4 (inter-alpha-trypsin inhibitor heavy chain 4)
- PON1 (paraoxonase 1)
- HP (haptoglobin)
- C5 (complement C5)
- CFHR2 (complement factor H related 2)
- MASP2 (MBL associated serine protease 2)
- SERPINA11 (serpin family A member 11)
- APOC3 (apolipoprotein C3)
- RBP4 (retinol binding protein 4)
- CA5A (carbonic anhydrase 5A)
- SLC38A4 (solute carrier family 38 member 4)
- HGFAC (HGF activator)
- A1CF (APOBEC1 complementation factor)
- PLGLB2 (plasminogen like B2)
- COLEC10 (collectin subfamily member 10)
- AFM (afamin)
- UROC1 (urocanate hydratase 1)
- VTN (vitronectin)
- CFHR4 (complement factor H related 4)
- GCKR (glucokinase regulator)
- HPD (4-hydroxyphenylpyruvate dioxygenase)
- TFR2 (transferrin receptor 2)
- CFHR1 (complement factor H related 1)
- SMLR1 (small leucine rich protein 1)
- F12 (coagulation factor XII)
- ITIH1 (inter-alpha-trypsin inhibitor heavy chain 1)
- ANGPTL3 (angiopoietin like 3)
- APOC4 (apolipoprotein C4)
- C8G (complement C8 gamma chain)
- TMPRSS6 (transmembrane serine protease 6)
- F7 (coagulation factor VII)
- ITIH3 (inter-alpha-trypsin inhibitor heavy chain 3)
- C8A (complement C8 alpha chain)
- SLC17A2 (solute carrier family 17 member 2)
- APOB (apolipoprotein B)
- APOC1 (apolipoprotein C1)
- APCS (amyloid P component, serum)
- ORM2 (orosomucoid 2)
- TTPA (alpha tocopherol transfer protein)
- ABCG8 (ATP binding cassette subfamily G member 8)
- SLC13A5 (solute carrier family 13 member 5)
- APOH (apolipoprotein H)
- SERPINA6 (serpin family A member 6)
- F9 (coagulation factor IX)
- HPX (hemopexin)
- ABCG5 (ATP binding cassette subfamily G member 5)
- LPA (lipoprotein(a))
- APOA1 (apolipoprotein A1)
- SERPINF2 (serpin family F member 2)
- CPN2 (carboxypeptidase N subunit 2)
- LEAP2 (liver enriched antimicrobial peptide 2)
- SLC22A1 (solute carrier family 22 member 1)
- UPB1 (beta-ureidopropionase 1)
- AGXT (alanine--glyoxylate aminotransferase)
- HPN (hepsin)
- PROC (protein C, inactivator of coagulation factors Va and VIIIa)
- ALB (albumin)
- CYP2D6 (cytochrome P450 family 2 subfamily D member 6 (gene/pseudogene))
- SERPINC1 (serpin family C member 1)
- ANG (angiogenin)
- APOF (apolipoprotein F)
- PAH (phenylalanine hydroxylase)
- NR1I3 (nuclear receptor subfamily 1 group I member 3)
- AMBP (alpha-1-microglobulin/bikunin precursor)
- SLC27A5 (solute carrier family 27 member 5)
- NPC1L1 (NPC1 like intracellular cholesterol transporter 1)
